# anoikis

Organism: Mus musculus
Source: Gene Ontology annotations
Aspect: biological process
Evidence codes: IDA direct assay; IEA electronic annotation; IMP mutant phenotype; ISO sequence orthology

Apoptosis triggered by inadequate or inappropriate adherence to substrate e.g. after disruption of the interactions between normal epithelial cells and the extracellular matrix.

Genes annotated directly (10):
- Bmf (BCL2 modifying factor): acts upstream of or within, ISO PMID:11546872
- Clca3a2 (chloride channel accessory 3A2): acts upstream of or within, IDA PMID:11483609
- Dapk2 (death-associated protein kinase 2): involved in, IEA; ISO
- E2f1 (E2F transcription factor 1): acts upstream of or within, IDA PMID:14667810
- Ikbkg (inhibitor of kappaB kinase gamma): involved in, IMP PMID:23778976
- Map3k7 (mitogen-activated protein kinase kinase kinase 7): involved in, IMP PMID:23778976
- Sik1 (salt inducible kinase 1): involved in, IMP PMID:19622832
- Stk11 (serine/threonine kinase 11): involved in, IEA; ISO
- Tfdp1 (transcription factor Dp 1): acts upstream of or within, IDA PMID:14667810
- Tsc2 (TSC complex subunit 2): involved in, IMP PMID:23778976; ISO

Identifier: GO:0043276
Synonyms: detachment induced cell death; suspension induced apoptosis
Parent terms: is a apoptotic process
